RP2
Homo sapiens, Harmonizome dataset Pathway Commons Protein-Protein Interactions

retinitis pigmentosa 2 (X-linked recessive). The RP2 locus has been implicated as one cause of X-linked retinitis pigmentosa. The predicted gene product shows homology with human cofactor C, a protein involved in the ultimate step of beta-tubulin folding. Progressive retinal degeneration may therefore be due to the accumulation of incorrectly-folded photoreceptor or neuron-specific tubulin isoforms followed by progressive cell death [provided by RefSeq, Jul 2008] (NCBI Entrez Gene Database, 6102)

Link: http://www.ncbi.nlm.nih.gov/gene/6102
Set type: interacting protein
Association: protein-protein associations from low-throughput or high-throughput protein-protein interaction data
Measurement: association by data aggregation

Genes (3):
ARL3, UBC, UNC119
